Organism: Rattus norvegicus
Source: Rat Genome Database disease ontology annotations
Evidence codes: ISO sequence orthology

Genes annotated directly (2):
- Crebbp (CREB binding lysine acetyltransferase): ISO from ClinVar PMID:27993330
- Ctnnb1 (catenin beta 1): ISO from ClinVar PMID:10213482

Disease: adamantinous craniopharyngioma
Identifier: DOID:3846
Synonyms: adamantinomatous craniopharyngioma; adamantinous Rathke's pouch tumor
Parent terms: is a craniopharyngioma
